GO term: negative regulation of transcription from RNA polymerase II promoter by glucose
Species: Rattus norvegicus
Database: Gene Ontology annotations
Description: Any process involving glucose that decreases the frequency, rate or extent or transcription from an RNA polymerase II promoter.
Identifier: GO:0061987
Parent terms: is a regulation of transcription from RNA polymerase II promoter by glucose; is a negative regulation of transcription by glucose
Aspect: biological process
Evidence codes: ISO sequence orthology

Genes annotated directly (1):
- Sik2 (salt-inducible kinase 2): involved in, ISO
